Organism: Xenopus laevis
Source: Alliance of Genome Resources disease annotations
Evidence codes: IEA electronic annotation

Associated genes (2):
- gnas.L (GNAS complex locus L homeolog): implicated via orthology, IEA based on GNAS (Hsa)
- gnas.S (GNAS complex locus S homeolog): implicated via orthology, IEA based on GNAS (Hsa)

Disease: pseudohypoparathyroidism type 1A
A pseudohypoparathyroidism that characterized by shortening and widening of long bones located in the hand or located in the foot along with short stature, obesity, rounded face, and lack of responsiveness to parathyroid hormone that has material basis in a mutation resulting in loss of function of the Gs-alpha isoform of the GNAS gene on the maternal allele. This results in expression of the Gs-alpha protein only from the paternal allele.
Identifier: DOID:0080053
Synonyms: Albright's hereditary osteodystrophy; Albright hereditary osteodystrophy; Albright hereditary osteodystrophy with multiple hormone resistance; PHP1A; PHP IA; pseudohypoparathyroidism 1A
Parent terms: is a pseudohypoparathyroidism
